SP7 (Sp7 transcription factor)
Homo sapiens, ChEA3 tissue library, hematopoietic

Content: genes co-expressed with the factor in samples of this tissue

Co-expressed genes (300):
AC087762.1, PCDH10, MEGF10, KRT18P21, OR7E104P, CDX1, NCAM2, DLX3, UROC1, DIAPH1, ME1, ALX3, RP11-1281K21.10, MMRN1, RP11-11A9.1, LCN1, NCAM1, MDFI, PRDM13, EDIL3, MICF, SEMA3G, SMAD3, PABPC4L, CTD-2195M15.1,
TRIM26BP, PCDHA14, HMGN1P13, ISM1, CICP7, STT3B, RP11-736N17.11, NKX2-2, GBE1, TGFB1, MAPKBP1, DKK2, BNIP3, ECM1, AHCYL1, INSM1, GS1-69O6.1, TTC39CP1, CLCN4, MUC4, EBF4, PTPRF, LY6E, EPHX1, PCDHB8,
RCOR2, ABCA3, PTH1R, RP11-282M24.1, ECEL1, RP11-690C23.5, AP000403.3, SQLE, GS1-259H13.13, RP11-566K11.2, BCHE, RNF224, SLC39A14, GPR153, RP11-350J20.9, P4HA1, CLEC2A, JAG2, PKM, EBF3, PRSS3P4, RP11-461O14.3, VWA1, TOMM20, RP11-471M2.4,
MRPS36P2, ALDOC, ASS1, GDF1, VPS37D, PTGER1, ANKRD63, PTPRU, ESAM, PCOLCE, GAPDH, RP5-860F19.8, CKB, CCDC106, PVALEF, RTN4RL1, TRPS1, AQP12B, LA16C-4G1.4, NDRG1, FAM78A, HSD17B12, HK2, RBPMS2, TNFRSF18,
RP11-11A9.2, APBA2, CH17-8C20.4, S100A1, CTD-2135J3.4, OR1F1, MCCD1P2, MAP1A, APP, DIRAS1, RP11-75L1.6, JRK, ST3GAL1, KAZALD1, FTH1P19, ADGRB1, KLHDC3, TBC1D14, PABPC1, NDFIP1, SH3GL2, CABLES1, PLXNA1, PRX, HPCAL1,
ABL1, RAB11FIP5, MGAT5, TRAM1, GHC-602D8.2, NTN3, NOS2, PARD3, VAV2, GPC6, PERM1, XYLT1, CSMD3, RP11-12A20.10, FIGN, AC005758.1, SNTB1, PCDHGA11, MYRF, ST3GAL4, SV2A, PCDH20, WNT11, CCND3, GIPC3,
MTDH, OCA2, LLNLF-191C12.1, MARK4, PPFIA3, ARHGAP35, ACTN4, MYO1B, ESYT2, GLIS2, PRRC2A, C20orf141, EVA1B, PPM1E, PTP4A3, RP11-108F13.2, PCDHGA3, SLC7A2, LTBP4, SPR, SOX18, SMIM17, NCS1, PRR36, KLRC2,
SLC45A1, PPP1R16B, PFKFB4, COCH, LDHA, RP11-697E2.10, AK4P2, MXRA7, SREBF2, CELSR2, SBK3, MCHR1, PIEZO1, KDELR1, WNT10B, SLC1A5, GBX2, AJM1, ASIC1, SH3PXD2B, RP11-216L13.17, ACTG1, GSN, RP11-579D7.8, TDRD9,
PACSIN2, SFTPA2, XK, TMEM74, ALG1L13P, RP11-496I2.5, MSN, ALG1L3P, FADS2, PCBP4, PACSIN3, NFKBIL1, FAM8A1, ADAMTS20, TMEM190, SLC34A3, PRKCA, TWIST1, KLK14, TUBA8, USH1C, MYLK2, PSAT1, MGAT4B, GSTM3P1,
ZFAND3, RPL7AP28, FGFR3, ASPH, SLC52A2, SCD, LCNL1, DLX4, PCDHB5, RAD21, LINC01556, P2RX5, ENO1, SCRN1, PAX2, ARHGEF17, PRRC2B, OR2A13P, RP11-107G24.3, ISM2, CD109, CIMAP1D, SH2D2A, TNNT1, ADPRHL1,
RNF208, IFITM5, CDH24, PRR12, S100A5, AGAP1, AFDN, BPNT2, LA16C-60H5.7, LRP3, IGSF9B, R3HDM2P1, MMP14, RAB4A, AC020915.2, TOX, CNOT3, BTN1A1, ERF, CIC, RP11-357K9.2, EXOC3L1, TAGLN2, KIF5B, CDC50A,
LYN, SEPTIN8, ALDOA, MAP2K1, LYPLA1, RP11-730A19.9, SEPTIN5, PPP1R18, NUCB1, TPM4, CFAP47, MYH9, TRGV6, LMAN1, RP13-565O16.2, OAS3, PLEKHN1, HDGF, LRP5, PFKP, KB-1269D1.8, SIGLEC12, TNXB, HNRNPUL1, GPI
